Acute disseminated encephalomyelitis
Homo sapiens, Enrichr library Rare Diseases GeneRIF ARCHS4 Predictions

Set type: genes associated with a disease
Resource: https://www.ncbi.nlm.nih.gov/gene/about-generif

Genes (200):
ACP5 ADA2 AIF1 ALOX5 AOAH APBB1IP ARAP1 ARHGAP27 ARHGAP30 ARHGAP4 ARHGAP45 ARRB2 C1orf162 C1QA C1QB C1QC C3AR1 CASP1 CCDC88B CCR1 CD14 CD163 CD180 CD19 CD37
CD4 CD40 CD48 CD53 CD68 CD74 CD79A CD86 CH507-9B2.1 CIITA CLEC4A CLEC7A CMKLR1 CORO1A CPVL CSF1R CSK CST3 CTSH CTSS CTSZ CYBA CYBB CYTH1 CYTH4
DOCK2 DOK3 EFHD2 EMILIN2 FCER1G FCER2 FCGR2B FCGR2C FCGRT FERMT3 FGD2 FGL2 FGR FMNL1 FNBP1 FPR3 GMIP GNAI2 GPSM3 GRN HCK HCLS1 HLA-A HLA-C HLA-DMA
HLA-DMB HLA-DOA HLA-DPA1 HLA-DPB1 HLA-DQA1 HLA-DQA2 HLA-DQB1 HLA-DRA HLA-DRB1 HLA-DRB3 HLA-DRB4 HLA-DRB5 HLA-E HVCN1 IFI30 IFNGR1 IFNGR2 IGSF6 IL10RA IRF5 IRF8 IRF9 ITGAX KCNAB2 KLF13
LAP3 LAPTM5 LCP1 LGALS9 LILRB1 LILRB2 LILRB4 LRRC25 LSP1 LY75 LY86 LYN MAN2B1 MAP4K1 MGAT1 MPEG1 MS4A6A MS4A7 MYD88 MYO1G MYO9B NAGK NAPSB NCF1 NCF1C
NCF2 NCKAP1L NFKB2 NFKBIE NLRC5 NOD2 NPL OAS1 OSCAR PARP10 PARP14 PARVG PIK3AP1 PIK3R5 PIK3R6 PILRA PLCB2 PLEK PLEKHO1 PLEKHO2 PPM1M PPP1R16B PRKCD PSAP PTAFR
PTK2B PTPN6 PTPRE RAPGEF1 RASSF2 RASSF4 RELB RELT RFTN1 RHOG RIN3 RNASE6 RNASET2 RPS6KA1 RUNX3 SAMHD1 SASH3 SH3BP1 SIGLEC9 SIPA1 SIRPA SLC15A3 SLCO2B1 SPI1 STAT6
SYK TAP1 TBXAS1 TCIRG1 TEP1 TFEB TFEC THEMIS2 TMEM127 TNFRSF14 TNFRSF1B TNFSF13 TNIP1 TPP1 TRIM22 TSC22D4 TYK2 TYMP TYROBP UBA7 UNC93B1 WAS WDFY4 WIPF1 XXBAC-BPG246D15.9
